# monoamine oxidase activity (GO:0097621)

Organism: Mus musculus
Source: miEAA, GO Annotations indirect mature

microRNAs (13):
- mmu-miR-532-3p
- mmu-miR-486a-5p
- mmu-miR-199a-5p
- mmu-miR-331-3p
- mmu-miR-3086-3p
- mmu-miR-574-5p
- mmu-miR-692
- mmu-miR-3059-5p
- mmu-miR-3091-3p
- mmu-miR-486b-5p
- mmu-miR-328-3p
- mmu-miR-2861
- mmu-miR-145a-5p
